Organism: Homo sapiens
Source: Harmonizome dataset GO Molecular Function Annotations 2023
Set type: molecular function
Association: gene-molecular function associations from curated gene annotations
Measurement: association by literature curation

Genes (8):
C1QBP, GUF1, MALSU1, MRPS27, NDUFAB1, OXA1L, TMEM223, UQCC5

Gene set: mitochondrial ribosome binding
Interacting selectively and non-covalently with any part of a mitochondrial ribosome, a ribosome found in the mitochondrion of a eukaryotic cell. (Gene Ontology, GO_0097177)
Link: http://amigo.geneontology.org/amigo/term/GO:0097177
